SMN1 (survival of motor neuron 1, telomeric)
Homo sapiens, TFLink, small- and large-scale evidence

Targets (692):
RRN3, CUZD1, TMEM167A, RPS6KA6, U2AF1L4, FBXO17, FAM184A, TMEM116, STAT3, CFAP298, AKAP4, PCDHGA9, THAP8, KRTAP9-6, SKOR1, ANKRD13A, TMEM132B, ZNF593, LGALS3BP, NAALAD2, POU2F3, POLR2J3, CCN6, UBFD1, ZNF407,
SFI1, PRKACB, CYP2E1, FCSK, HNRNPH1, STAG3, AKT2, CREBRF, PROSER3, TPH2, KDM3A, CPSF3, GIPR, CDK5RAP2, GCNT3, RNF10, PLD3, NCOA4, TCEAL6, UBE2V2, VASH2, TROAP, IPPK, ZCCHC7, MAP3K21,
GSK3A, ANKRD28, DHX38, SNRPA, CD63, RNFT1, TAS2R4, FTCD, TXNRD2, PRKN, SLTM, HEXD, SEZ6, PTCD3, NR2C2, RCAN3, PTGES3L, PCDH7, LRRC75A, ZNF540, SOBP, TMTC1, SGCZ, C1orf232, RNPS1,
ZNF573, SLC25A6, TMEM44, DMPK, S100A4, DENND3, TRIM23, ALKBH5, HDAC8, ABCC11, TRAF3IP3, ABR, HR, PWP1, GNG4, PIK3C2B, UTP6, SYNGAP1, AP5S1, FBL, CEACAM6, FNDC11, NPR2, POPDC1, FLII,
GRB7, PTK2, MT-ND4L, SRCAP, POU2F1, PBRM1, PLOD3, ACOT7, RAB31, CABYR, ADORA2A, MUC22, NOL4, RPL10, VPS26C, SHMT1, CAPG, PKN3, CHUK, GTPBP2, COPS7B, TMEM138, ITGB4, XPA, NBPF1,
ST3GAL5, SLC25A19, OR2F1, ZBTB17, DNAJC16, ANKRD26, MT-ND4, ANK2, SET, CC2D2B, MAP4K1, GON4L, STARD9, STING1, ABCA2, B2M, PTK2B, DGKA, ARPC2, TMEM98, MROH8, LONRF1, HEPH, RGS8, CACNA2D1,
METTL15, TEX101, USP32, GPSM2, MYCBPAP, BDNF, DEGS2, NKIRAS1, SCTR, CHCT1, DPF1, RPS11, RHEB, ALS2CL, EGLN2, DNAJC8, ACTN2, ARID4B, CC2D1B, PPP1R15A, PHKG2, CREBBP, ZAR1L, CFAP119, CDON,
TFRC, SUPT20H, PLSCR3, APP, CD84, KLK1, ZNF322, SEC16B, CFAP96, ALAS1, SHCBP1, CARS2, SLC25A17, NEURL4, MLST8, EMD, DSG4, DYNC1LI2, FCHO1, CIDEA, NT5C2, DTNBP1, TUBA8, SLC35E4, PGBD3,
AARSD1, DNAH14, KALRN, SLC61A1, GPHB5, GAS2L3, SAT1, CERK, HYCC2, ABCC10, TM9SF2, HIGD1C, CALML6, MOK, CRAT, SLC18A1, TMEM219, TCEANC, ANKRD16, LTBP2, CD2AP, PKM, SDCCAG8, USP11, PDE4B,
DNAJB6, UFSP2, MLF2, ZNF16, RYR2, TNFAIP6, TM2D3, XPO5, IFT56, ATP9B, PLD1, NT5DC3, DPEP1, SEC23B, PDE8B, ZNF646, RNF213, TMEM190, DLG1, MYBPC1, CCNE1, SKIC2, RAB37, BMP1, CNIH3,
RPH3AL, ACHE, EXOSC2, SLC17A7, HMCN1, BDKRB2, AHR, SLC35B1, PILRA, RHOBTB1, SGIP1, TRAV8-6, DCHS2, PCK1, TNNT2, ADD1, DDX39B, PDZD2, TTC39A, DBNL, TIGD2, TRPV2, ANXA4, SEPTIN11, USP54,
ITGB2, PTPRB, TRIM24, USP7, TNPO2, MAP4K5, SMARCD3, EML2, RAB34, LINGO1, LMO3, TTLL4, HSH2D, MMS22L, TACC1, TMEM268, AFTPH, HAUS5, NUP214, XPNPEP1, PRKCE, RC3H2, EVI5L, PLEKHA7, WFIKKN2,
SCAF8, MSI2, GPR183, BUD31, POU2F2, RGL2, FBLL1, ZNF775, NFATC4, ARRB1, PRDM16, GFRA3, FUS, PIDD1, PLK3, KLRB1, CNOT8, ATP1A4, CATSPERQ, MED15, SPX, BCAS3, MACF1, BRAP, PKN1,
FAM114A2, LTBP4, FUT6, CYP2C8, SLC25A45, USF1, VANGL1, MYLK3, GPCPD1, CTSS, COQ8B, PPP2CA, RUNDC1, LGI4, RUSC2, MAP3K10, TMEM17, SNCA, LOC441493, C7, GNAS, MYO1E, FGF11, CLEC16A, ATP7B,
PDLIM1, CT62, SMARCD2, PRSS3, CASKIN2, POLR1C, CTPS1, CTTNBP2NL, NUP85, UNK, ACTMAP, SRGAP3, CSNK1G1, ABCA4, SPC25, IL13RA2, PTPRF, SEC13, SLC9A5, UCK2, FEM1B, COL24A1, YIPF3, KPNB1, TENT4B,
GPI, CNNM1, CXXC5, TRMU, STAU1, CCDC185, NEFH, UBB, DNM1, BRCA2, BANF1, UPK3BL1, CDIP1, XPO6, ZNF320, NDUFB3, SLC16A12, TNIK, DNM3, NUP210L, RP1L1, FIMP1, MCRS1, KDM2B, CHMP6,
FCGR2A, STK3, WIZ, SLC39A13, CR1L, KRT17, KRT7, IFNA4, HDDC2, ADAM30, MVB12A, SARDH, KPNA3, CIB2, TAFA2, POLR3G, ANO10, SLC13A3, ITGAL, SHARPIN, IGDCC4, GSG1L, STARD13, PPP1CC, NAPB,
TIE1, KCTD15, TMEM86A, SYCP2L, TUBGCP4, AZIN2, FAM180B, TDRD9, UBA5, RPL11, DYNC1I1, CD164, IGF2R, IRF5, FAM81A, OGFOD2, H1-5, YWHAH, CCND2, CLIC5, PAX6, NACA, CPD, ATF7IP2, DNMT1,
SERTAD4, KLC1, MYEOV, C5orf58, TIGD6, IDE, MYO19, TOMM40L, UBXN6, DCD, CDK2AP1, SERF2, PLXDC1, ANKRD34B, MAPT, GMEB2, TMEM121, BNIPL, FAM204A, MAZ, VCF2, FOXP1, REC8, CTBP2, SH3BP2,
PLPPR4, NCOA7, HGS, RUNX2, TNKS, MEF2A, ACAA2, CADM3, DPP8, SLCO6A1, PAF1, IL31RA, EIF3K, AGPAT4, ZNF345, ADRA2A, ELMOD2, EHMT2, SDS, PDCD6IP, TSPAN17, WNT11, PRRG3, HOMEZ, POMT2,
IGLV2-33, CHFR, DST, TMEM54, ABHD1, TECR, CPAMD8, CLDN14, DPH7, RAB11FIP4, MYCBP, SGPL1, WT1, NFASC, SAFB2, MAP3K7CL, YJU2, CGRRF1, PPP1R10, SLC24A1, SHANK2, MN1, DOC2A, MAD2L1BP, FAM3B,
CDC42, AOAH, CCNL1, ABCB9, RAD54B, HNRNPL, BEST1, MGAT5, PPT1, TUFT1, POLR2A, ENO1, MMP3, DQX1, RANGRF, BORCS5, CD27, EPN2, REEP3, ZNF284, PHLPP2, NKX1-2, TSEN54, ATG7, RIMKLA,
NCF4, PLEKHG2, MDM2, MRPL58, HNRNPH3, ATXN2, CBX5, C19orf47, NLRP2, MED18, SPPL3, PRR25, BLVRB, BEND6, KRT222, UBAP2L, LMBR1, CREB3, MDC1, CEP44, TRAV6, TANC1, RUFY2, SCARF1, MAN2A2,
EIF4B, B4GAT1, NEK3, LDLRAD4, GPR162, SLC39A3, GNLY, TOR3A, CEACAM4, COL16A1, ERICH3, CYTH1, RGS6, TJAP1, LIPG, CSPG4, NCMAP, ACACA, STRN4, RUFY1, BABAM1, GATAD2B, GJC3, PPP1R12B, CA7,
METTL17, PITX1, RPRD1B, HNRNPR, DOCK5, ST7L, POU3F2, RAD23A, FLNA, OLIG1, DYNLT2, KLC4, CAMTA1, SLC7A4, CTSB, TRAJ61, MICAL3, NPM1, MYRIP, SEMA3E, PARP6, KLHL31, CYBC1, ITGB3BP, DAAM2,
PXN, ZSWIM4, FMR1, SELENOW, RPS5, GALNT12, TNXB, SNX2, NEUROG3, CTNNA1, ZNF223, SPTBN4, IL24, ZNF292, POLR2I, DCTN4, STARD6, SPEN, TRPV5, RFT1, SMAD5, LAT, DYRK2, ARHGAP26, EIF1AD,
MASP2, RBM28, EXOC4, DNAJA1, BACE1, LRRC34, HSF5, WDR26, LRRC23, KRT15, ZNF625, TTI1, RTN4IP1, POLD1, TMEM14C, ACAD9, TTC39C, METAP1D, CLYBL, CFAP206, RBFOX2, ZNF461, RIN1, ZSCAN29, PHF7,
SLC25A20, ZNF17, CLEC1A, ELOVL6, CCRL2, SNRPA1, POLK, GRAMD2A, NAPSA, ERCC6, ADAMTS6, ADAM11, EGFL8, ARL16, KEAP1, CSF2RA, SLC5A9
